Organism: Mus musculus
Source: miEAA, miRWalk GO mature

microRNAs (2):
mmu-miR-31-5p, mmu-miR-155-5p

microRNA set: GO0005111 type 2 fibroblast growth factor receptor binding
